lysophospholipid:sodium symporter activity
Escherichia coli K-12, Gene Ontology annotations

Enables the directed movement of lysophospholipids from one side of a membrane to the other. A lysophospholipid is a phospholipid that lacks one of its fatty acyl chains; it is an intermediate formed during digestion of dietary and biliary phospholipids.

Identifier: GO:0051978
Parent terms: is a solute:sodium symporter activity; is a organophosphate ester transmembrane transporter activity; is a lipid transmembrane transporter activity; is a carbohydrate derivative transmembrane transporter activity
Aspect: molecular function
Evidence codes: IEA electronic annotation

Genes annotated directly (1):
- lplT (lysophospholipid transporter): enables, IEA
